# congenital myopathy 14

Organism: Xenopus tropicalis
Source: Alliance of Genome Resources disease annotations
Evidence codes: IEA electronic annotation

A congenital myopathy that is characterized by onset of severe muscle weakness apparent at birth and sometimes in utero and that has material basis in homozygous mutation in the MYL1 gene on chromosome 2q32. Affected infants have difficulty breathing independently and usually require mechanical ventilation for variable lengths of time.

Associated genes (1):
- myl1 (myosin light chain 1): implicated via orthology, IEA based on MYL1 (Hsa)

Identifier: DOID:0081346
Synonyms: CMYO14; CMYP14; Congenital Myopathy with Fast-Twitch (Type ii) Fiber Atrophy; congenital myopathy with reduced type 2 muscle fibers; MYL1-RELATED CONDITION; MYOFTA
Parent terms: is a autosomal recessive disease; is a congenital myopathy; is a atrophic muscular disease
